# gastric mucosal hypertrophy

Organism: Mus musculus
Source: Rat Genome Database disease ontology annotations
Evidence codes: IMP mutant phenotype

GASTRITIS with HYPERTROPHY of the GASTRIC MUCOSA. It is characterized by giant gastric folds, diminished acid secretion, excessive MUCUS secretion, and HYPOPROTEINEMIA. Symptoms include VOMITING; DIARRHEA; and WEIGHT LOSS.

Genes annotated directly (1):
- Atp4b (ATPase, H+/K+ exchanging, beta polypeptide): IMP PMID:20476858

Identifier: DOID:8757
Synonyms: familial giant hypertrophic gastritis; Giant Hypertrophic Gastritis; giant rugal hypertrophy of stomach; hypertrophic gastritis; hypertrophic gastropathy; Menetrier's disease
Parent terms: is a gastritis
